umbilical cord morphogenesis
Canis lupus familiaris, Gene Ontology annotations

The process in which the anatomical structures of the umbilical cord are generated and organized. The umbilical cord is an organ or embryonic origin consisting of the 2 umbilical arteries and the one umbilical vein. The umbilical cord connects the cardiovascular system of the fetus to the mother via the placenta.

Identifier: GO:0036304
Parent terms: is a anatomical structure morphogenesis; part of umbilical cord development
Aspect: biological process
Evidence codes: IEA electronic annotation

Genes annotated directly (1):
- HEY2 (hes related family bHLH transcription factor with YRPW motif 2): involved in, IEA
